Gene set: HP_HEPATOSPLENOMEGALY
Species: Homo sapiens
Database: MSigDB 2026.2.Hs, Human Phenotype Ontology
Description: Hepatosplenomegaly. Simultaneous enlargement of the liver and spleen. [https://orcid.org/0000-0002-0736-9199]
Exact source: HP:0001433

Members (182):
G6PC3, RBM8A, JAK3, GPR35, GNB2, TCF4, ADA2, STAT1, CTSA, FERMT3, IFNG, PLEKHM1, TGFB1, SLC29A3, CYP7B1, VPS11, ASXL1, DPM1, CA2, STAT4, IFNGR1, SLC2A1, SCYL1, TMEM67, AP3B1,
LYN, IDS, MPL, KRAS, NCKAP1L, LIPA, JAK2, CD3E, TBXAS1, TET2, TNFSF11, IL2RB, NLRP3, COG5, GBA1, DCLRE1C, NSD1, DNASE2, RASGRP1, RAC2, TREX1, COPZ1, TCIRG1, PEX13, FARSA,
NEU1, CYBC1, ZAP70, HEXB, STAT3, CD247, LPL, RUNX1, GCLC, VMA22, CLCN7, PALB2, DDRGK1, LBR, PHEX, RAG1, CFTR, SNX14, PEX2, IL7R, PTPN2, VPS33A, DLK1, COG7, SRSF2,
STEAP3, RAB27A, IL27RA, GALK1, FGFR2, PRF1, IL6ST, MECOM, IFT140, PTPN22, ANKRD55, CAV1, PTCRA, RNASEH2C, LSM11, STXBP2, ADAR, RHD, MED12, DZIP1L, MVK, FDXR, MST1, UNC13D, ZNFX1,
IL2RA, SP110, SAMHD1, CD27, CD70, SLC7A7, TMEM63B, CILK1, PSKH1, ABCA1, FCGR2A, WAS, GLB1, SCARB2, TULP3, SLC4A1, GNPTAB, ABCA12, IARS1, PRKCD, NHEJ1, HBB, SEMA4D, LPIN2, ITPR3,
RAG2, RHAG, IRF4, ASAH1, PIGA, PKHD1, CD3D, RTL1, RNU7-1, MAN2B1, FOXN1, RNASEH2A, ITCH, CDKN2A, BRCA2, IFIH1, TFE3, KLF1, CALR, GNE, IKBKG, PTPRC, COG1, SMAD4, RNU4ATAC,
KPTN, MOGS, OSTM1, ZNF699, SLC25A13, CBL, RABL3, RNASEH2B, DCDC2, LYST, SOX10, COG4, ALMS1, HAVCR2, JAK1, PALLD, MEG3, SMPD1, PSTPIP1, CTSK, NPHP3, IDUA, RHCE, TP53, TALDO1,
GBE1, GLRX5, FLVCR1, BRCA1, PSAP, PIK3CG, KIF3B
